# Progressive renal failure

Organism: Homo sapiens
Source: Enrichr library DisGeNET
Set type: genes associated with a disease
Resource: https://www.disgenet.org

Genes (20):
ARHGDIA, CFH, CLCN5, CLDN16, CLDN19, GATA3, IFT122, IFT172, MKS1, MYO1E, OCRL, PKD2, REN, SAA1, SARS2, SEC61A1, SH2B1, SLC13A5, SOX18, TRPC6
